# Macrocephaly benign familial

Organism: Homo sapiens
Source: Enrichr library Rare Diseases AutoRIF ARCHS4 Predictions
Set type: genes associated with a disease
Resource: https://amp.pharm.mssm.edu/geneshot/

Genes (200):
ITPKB, KIAA0513, DIRAS2, NPTXR, BRSK1, MTCL2, SOX8, PSD2, CAMK2B, FAM181B, KIF5A, AK5, PACS2, GABRD, FAM163B, RAPGEF5, DLG4, LRIG1, HCN2, CEND1, BAALC, RP5-1187M17.10, AQP4, PALM, FMNL2,
ABR, HPCAL4, PCDHGC5, CADM4, TMEM151B, PHYHIP, PNMA8B, SNAP25, MAP3K10, AGAP2, MBP, RAPGEF4, ASPNAT, RGMA, DAAM2, PAQR6, ATP1A3, CADM3, KCNC1, SYNGR1, SCN2B, PSD, CSPG5, SLC22A17, DLGAP1,
RBFOX3, KIF1A, CLIP3, CASKIN1, CERS1, GPR37L1, GDF1, TEF, CAMK2A, TSPAN7, MOBP, VAMP2, TMOD2, B3GAT1, ARNT2, CPLX2, SNCB, ANK2, PPP2R2C, MTURN, SEPTIN5, GPM6B, TMEM59L, IQSEC3, EPB41L1,
SLC6A1, MAPT, BSN, PRRT2, THRA, TPPP, STX1B, DOCK3, ADGRB2, CLIP2, SPTAN1, STXBP1, PACSIN1, PDZD4, RAB6B, ARHGAP21, FBXL16, FAIM2, SV2B, ATP1B2, ADCYAP1R1, RUNDC3A, ATP1A2, DTNA, TNK2,
CNP, HECTD4, SNAP91, MAPK4, NFASC, OLIG1, CPLX1, SLC1A2, KCNJ10, RASGRF1, AC255361.1, SYT11, PLXNB3, SLC25A18, ACAP3, PLEKHH1, SFXN5, GPRC5B, NDRG4, TTYH2, TUBB4A, GABBR2, SYP, PLEKHB1, APLP1,
GRIK5, CABP1, CLSTN3, IDS, ADAM22, DCLK2, SYN2, CARNS1, PKD1, KIF1B, FGF1, MAPK8IP3, SLC17A7, INSYN1, NDRG2, GNAO1, FAM131B, S100B, LGI3, CPNE6, RPH3A, FAM168A, NRXN2, MAPK8IP2, SLC12A5,
HIPK2, SYN1, SPTBN4, SHC3, MAP1A, SCD5, SRCIN1, APBA1, UNC13A, QKI, GRIN1, NACC2, ADORA1, SLC6A17, GABBR1, KCNA2, KCNT1, FRRS1L, SPARCL1, PCDHGC3, GDI1, GAS7, SDC3, SORT1, ACSL6,
SEPTIN4, CORO2B, SNPH, PEX5L, NCDN, MTSS2, ATP2B2, SCAMP5, CTNND2, DNM1, CRTC1, MAPK8IP1, LMTK3, MCF2L, PAQR8, ABCA2, ABAT, KCNJ9, TMEM235, PMP2, ARHGEF4, SLC8A2, PTGDS, LYNX1, PHLDB1
